# abnormal interphase mitotic telomere clustering during vegetative growth

Organism: Schizosaccharomyces pombe
Source: PomBase single-locus phenotype annotations

A cellular process phenotype observed in the vegetative growth phase of the life cycle in which telomere clustering is abnormal. Telomere clustering gathers telomeres during or prior to tethering to the nuclear periphery during interphase of the mitotic cell cycle.

Genes whose perturbation gives this phenotype (6):
- csi1 (protein Csi1): csi1delta (deletion, microscopy) PMID:39833200
- sad1 (protein Sad1): sad1.2 (amino_acid_mutation, Not assayed or wild type, microscopy) PMID:39833200
- rdp1 (RNA-directed RNA polymerase (RDRC) Rdp1): rdp1-D903A (amino_acid_mutation, Not assayed or wild type, microscopy) PMID:15615848
- cut14 (condensin complex SMC subunit Smc2): cut14-208 (amino_acid_mutation, Not assayed or wild type, microscopy) PMID:20709788
- cut3 (condensin complex SMC subunit Smc4): cut3-477 (amino_acid_mutation, Not assayed or wild type, microscopy) PMID:20709788
- ccq1 (shelterin complex HEAT repeat subunit Ccq1): ccq1+ (wild_type, Knockdown, microscopy) PMID:20709788

Identifier: FYPO:0008009
Synonyms: abnormal mitotic interphase telomere clustering; abnormal telomere clustering during vegetative growth
Parent terms: is a abnormal cellular process during vegetative growth
